histone acetyltransferase complex (GO:0000123)
Caenorhabditis elegans, WormEnrichr library GO Cellular Component GeneRIF Predicted zscore

Set type: genes predicted for the term from their co-expression with genes already linked to it

Genes (200):
act-2, adr-2, ani-1, apc-1, apr-1, aspm-1, athp-1, athp-2, attf-2, B0205.9, bath-42, bltp-2, bmk-1, brf-1, bub-3, C08F8.3, C49F5.6, C50B6.3, C50F2.2, capg-1, capg-2, ccep-97, cdc-5L, cdk-1, cdl-1,
ced-9, cfim-2, cfp-1, citk-2, cku-70, clsp-1, ctf-4, cyb-1, cyk-4, D2030.8, dcr-1, ddx-17, dnj-11, dnsn-1, dom-3, dpl-1, drp-1, drsh-1, dsb-2, dscc-1, dsh-2, duo-3, dut-1, efl-1, emb-5,
ergo-1, eri-1, F09G2.8, F10E9.3, F12F6.1, F40F8.11, F46B6.5, F55A11.4, F57C9.4, fbxa-206, fcd-2, fzy-1, gfl-1, gip-1, gld-3, gldr-2, glh-3, glp-1, gon-4, gsox-1, hcp-1, hcp-6, hel-1, him-1, him-17,
hira-1, hrpf-2, hrpk-2, hsr-9, icp-1, ifet-1, imb-2, ints-7, isw-1, jhdm-1, kle-2, knl-1, lag-1, lex-1, lin-35, lin-53, lin-54, lin-65, lmn-1, mbtr-1, mcd-1, mcm-10, mcm-2, mcm-3, mcm-4,
mcm-6, mcm-7, mei-1, mes-4, mip-2, mlh-1, mre-11, mrg-1, msh-2, mtr-4, mus-101, mut-7, nasp-2, ndc-80, nfi-1, npp-10, npp-15, npp-21, npp-3, npp-5, npp-6, npp-8, orc-4, orc-5, parp-2,
pash-1, patr-1, pcn-1, pig-1, plk-1, pola-1, pold-1, pold-2, pole-1, prmt-9, prp-19, prp-8, rad-51, rae-1, ran-1, rcor-1, rfc-3, rgr-1, rif-1.1, rnr-1, rpa-1, rpa-2, rpb-3, rtfo-1, scc-1,
secs-1, set-21, set-24, set-5, sftb-1, sin-3, skp-1, slfl-3, slx-1, smc-3, smc-4, smc-5, smgl-2, sna-2, snpc-4, spd-2, spt-16, srrt-1, sut-6, swsn-2.2, swsn-6, swsn-7, T16G12.6, T24D1.2, tba-1,
tbb-1, tbg-1, teg-4, tftc-3, tim-1, tlk-1, top-2, trcs-2, ubq-1, ubr-5, ulp-2, usp-46, W04D2.4, wdr-5.1, wee-1.3, xpo-1, Y106G6H.6, Y119C1A.1, Y37E11AL.3, Y77E11A.7, ythc-2, zen-4, zipt-2.4, ztf-8, zyg-12
